Organism: Drosophila melanogaster
Source: FlyEnrichr library GO Molecular Function 2018
Set type: genes annotated to a Gene Ontology molecular function

Genes (9):
Mt2, Trm7-34, Trm7-32, fid, CG12822, CG34195, CG17807, CG32281, CG18596

Gene list: tRNA methyltransferase activity (GO:0008175)
